# GOMF_ACETYLTRANSFERASE_ACTIVITY

Organism: Mus musculus
Source: MSigDB 2026.2.Mm, GO molecular function

acetyltransferase activity

Members (102):
- Aanat (arylalkylamine N-acetyltransferase)
- Abhd14a (abhydrolase domain containing 14A)
- Abhd14b (abhydrolase domain containing 14b)
- Acaa1a (acetyl-Coenzyme A acyltransferase 1A)
- Acaa1b (acetyl-Coenzyme A acyltransferase 1B)
- Acaa2 (acetyl-CoA acyltransferase 2)
- Acat1 (acetyl-Coenzyme A acetyltransferase 1)
- Acat2 (acetyl-Coenzyme A acetyltransferase 2)
- Acat3 (acetyl-Coenzyme A acetyltransferase 3)
- Atat1 (alpha tubulin acetyltransferase 1)
- Atf2 (activating transcription factor 2)
- Bloc1s1 (biogenesis of lysosomal organelles complex-1, subunit 1)
- Brca2 (breast cancer 2, early onset)
- Brd1 (bromodomain containing 1)
- Brpf1 (bromodomain and PHD finger containing, 1)
- Brpf3 (bromodomain and PHD finger containing, 3)
- Casd1 (CAS1 domain containing 1)
- Cdyl (chromodomain protein, Y chromosome-like)
- Chat (choline O-acetyltransferase)
- Clock (clock circadian regulator)
- Crat (carnitine acetyltransferase)
- Crebbp (CREB binding protein)
- Dlat (dihydrolipoamide S-acetyltransferase)
- Elp3 (elongator acetyltransferase complex subunit 3)
- Ep300 (E1A binding protein p300)
- Esco1 (establishment of sister chromatid cohesion N-acetyltransferase 1)
- Esco2 (establishment of sister chromatid cohesion N-acetyltransferase 2)
- Fasn (fatty acid synthase)
- Fcor (Foxo1 corepressor)
- Gcat (glycine C-acetyltransferase (2-amino-3-ketobutyrate-coenzyme A ligase))
- Gnpat (glyceronephosphate O-acyltransferase)
- Gnpnat1 (glucosamine-phosphate N-acetyltransferase 1)
- Gtf2b (general transcription factor IIB)
- Gtf3c4 (general transcription factor IIIC, polypeptide 4)
- Hadhb (hydroxyacyl-CoA dehydrogenase trifunctional multienzyme complex subunit beta)
- Hat1 (histone aminotransferase 1)
- Hgsnat (heparan-alpha-glucosaminide N-acetyltransferase)
- Ifnb1 (interferon beta 1, fibroblast)
- Ing3 (inhibitor of growth family, member 3)
- Ing4 (inhibitor of growth family, member 4)
- Jade1 (jade family PHD finger 1)
- Jade2 (jade family PHD finger 2)
- Kat14 (lysine acetyltransferase 14)
- Kat2a (K(lysine) acetyltransferase 2A)
- Kat2b (K(lysine) acetyltransferase 2B)
- Kat5 (K(lysine) acetyltransferase 5)
- Kat6a (K(lysine) acetyltransferase 6A)
- Kat6b (K(lysine) acetyltransferase 6B)
- Kat7 (K(lysine) acetyltransferase 7)
- Kat8 (K(lysine) acetyltransferase 8)
- Lcat (lecithin cholesterol acyltransferase)
- Lpcat1 (lysophosphatidylcholine acyltransferase 1)
- Lpcat2 (lysophosphatidylcholine acyltransferase 2)
- Lpcat4 (lysophosphatidylcholine acyltransferase 4)
- Mcm3ap (minichromosome maintenance complex component 3 associated protein)
- Meaf6 (MYST/Esa1-associated factor 6)
- Med24 (mediator complex subunit 24)
- Mettl8 (methyltransferase 8, methylcytidine)
- Mogat2 (monoacylglycerol O-acyltransferase 2)
- Naa10 (N(alpha)-acetyltransferase 10, NatA catalytic subunit)
- Naa11 (N(alpha)-acetyltransferase 11, NatA catalytic subunit)
- Naa12 (N(alpha)-acetyltransferase 12, NatA catalytic subunit)
- Naa15 (N(alpha)-acetyltransferase 15, NatA auxiliary subunit)
- Naa20 (N(alpha)-acetyltransferase 20, NatB catalytic subunit)
- Naa30 (N(alpha)-acetyltransferase 30, NatC catalytic subunit)
- Naa40 (N(alpha)-acetyltransferase 40, NatD catalytic subunit)
- Naa50 (N(alpha)-acetyltransferase 50, NatE catalytic subunit)
- Naa60 (N(alpha)-acetyltransferase 60, NatF catalytic subunit)
- Naa80 (N(alpha)-acetyltransferase 80, NatH catalytic subunit)
- Nat1 (N-acetyl transferase 1)
- Nat10 (N-acetyltransferase 10)
- Nat14 (N-acetyltransferase 14)
- Nat2 (N-acetyltransferase 2 (arylamine N-acetyltransferase))
- Nat3 (N-acetyltransferase 3)
- Nat8 (N-acetyltransferase 8 (GCN5-related))
- Nat8f1 (N-acetyltransferase 8 (GCN5-related) family member 1)
- Nat8f2 (N-acetyltransferase 8 (GCN5-related) family member 2)
- Nat8f3 (N-acetyltransferase 8 (GCN5-related) family member 3)
- Nat8f4 (N-acetyltransferase 8 (GCN5-related) family member 4)
- Nat8f5 (N-acetyltransferase 8 (GCN5-related) family member 5)
- Nat8f7 (N-acetyltransferase 8 (GCN5-related) family member 7)
- Nat8l (N-acetyltransferase 8-like)
- Nat9 (N-acetyltransferase 9 (GCN5-related, putative))
- Ncoa1 (nuclear receptor coactivator 1)
- Ncoa3 (nuclear receptor coactivator 3)
- Oga (O-GlcNAcase)
- Ogt (O-linked N-acetylglucosamine (GlcNAc) transferase (UDP-N-acetylglucosamine:polypeptide-N-acetylglucosaminyl transferase))
- Pafah1b2 (platelet-activating factor acetylhydrolase, isoform 1b, subunit 2)
- Pafah1b3 (platelet-activating factor acetylhydrolase, isoform 1b, subunit 3)
- Pafah2 (platelet-activating factor acetylhydrolase 2)
- Pdhx (pyruvate dehydrogenase complex, component X)
- Phf10 (PHD finger protein 10)
- Sat1 (spermidine/spermine N1-acetyl transferase 1)
- Sat2 (spermidine/spermine N1-acetyl transferase 2)
- Satl1 (spermidine/spermine N1-acetyl transferase-like 1)
- Smarce1 (SWI/SNF related BAF chromatin remodeling complex subunit E1)
- Sphk1 (sphingosine kinase 1)
- Tada2a (transcriptional adaptor 2A)
- Taf1 (TATA-box binding protein associated factor 1)
- Taf10 (TATA-box binding protein associated factor 10)
- Taf9 (TATA-box binding protein associated factor 9)
- Usp22 (ubiquitin specific peptidase 22)

Exact source: GO:0016407
